Viburnum furcatum: curated Gene Ontology annotations
Source: UniProt-GOA
Evidence codes: EXP inferred from experiment

beta-apiosyl-beta-glucosidase activity (molecular function, GO:0033956)
- Q75W17 (Furcatin hydrolase): enables, EXP PMID:14976214
